# increased mitotic cohesin ssDNA (lagging strand) loading

Organism: Schizosaccharomyces pombe
Source: PomBase single-locus phenotype annotations

A cell phenotype observed in the vegetative growth phase of the life cycle in which cohesin ssDNA (lagging strand) loading is increased during the mitotic cell cycle. Cohesin ssDNA (lagging strand) loading is the topological linking of a cohesin ring complex to single-stranded DNA, i.e. the lagging strand, in chromatin.

Genes whose perturbation gives this phenotype (1):
- ssb1 (DNA replication factor A subunit Ssb1): ssb1-G78E (amino_acid_mutation, Not assayed or wild type, Enzyme assay data) PMID:29358048

Identifier: FYPO:0006481
Synonyms: increased cohesin ssDNA (lagging strand) loading during mitotic cell cycle; increased cohesin ssDNA (lagging strand) loading during vegetative growth; increased mitotic cohesin association with ssDNA (lagging strand) chromatin; increased mitotic cohesin localization to ssDNA (lagging strand) chromatin; increased second-DNA capture
Parent terms: is a abnormal protein localization during vegetative growth; is a abnormal regulation of molecular function; is a abnormal cohesin loading
